Organism: Rattus norvegicus
Source: Gene Ontology annotations
Aspect: biological process
Evidence codes: IBA biological aspect of ancestor; IDA direct assay; IEA electronic annotation; IMP mutant phenotype; ISO sequence orthology

Genes annotated directly (11):
- Adcy5 (adenylate cyclase 5): acts upstream of or within, ISO
- Adcy6 (adenylate cyclase 6): involved in, ISO
- Dorip1 (dopamine receptor interacting protein 1): acts upstream of or within positive effect, ISO
- Drd1 (dopamine receptor D1): acts upstream of or within, ISO | involved in, IMP PMID:12688394; IDA PMID:15351518; IDA PMID:18424554; IDA PMID:8702641; 2 more
- Drd3 (dopamine receptor D3): acts upstream of or within, ISO | involved in, ISO
- Drd5 (dopamine receptor D5): involved in, IMP PMID:12688394; IMP PMID:15328036; IEA; ISO
- Gnal (G protein subunit alpha L): acts upstream of or within, ISO | involved in, IBA
- Gnas (GNAS complex locus): acts upstream of or within, ISO | involved in, IBA; ISO
- Nherf1 (NHERF family PDZ scaffold protein 1): acts upstream of or within, ISO
- Oprm1 (opioid receptor, mu 1): acts upstream of or within, ISO
- Ptger1 (prostaglandin E receptor 1): involved in, IEA; ISO

Shown not to apply (1):
- Oprd1 (opioid receptor, delta 1): acts upstream of or within, ISO

GO term: adenylate cyclase-activating dopamine receptor signaling pathway
An adenylate cyclase-activating G protein-coupled receptor signaling pathway initiated by dopamine binding to its receptor, and ending with the regulation of a downstream cellular process.
Identifier: GO:0007191
Synonyms: dopamine receptor, adenylate cyclase activating pathway; dopamine receptor, adenylyl cyclase activating pathway
Parent terms: is a adenylate cyclase-activating G protein-coupled receptor signaling pathway; is a G protein-coupled dopamine receptor signaling pathway
